Organism: Mus musculus
Source: miEAA, GO Annotations indirect mature

microRNAs (25):
mmu-miR-10a-5p, mmu-miR-10b-5p, mmu-miR-1195, mmu-miR-1199-5p, mmu-miR-1298-5p, mmu-miR-136-5p, mmu-miR-181a-5p, mmu-miR-181b-5p, mmu-miR-181c-5p, mmu-miR-181d-5p, mmu-miR-1952, mmu-miR-223-3p, mmu-miR-3089-5p, mmu-miR-339-5p, mmu-miR-3473c, mmu-miR-431-5p, mmu-miR-664-3p, mmu-miR-665-3p, mmu-miR-669e-5p, mmu-miR-694, mmu-miR-706, mmu-miR-7b-5p, mmu-miR-804, mmu-miR-876-5p, mmu-miR-9-5p

microRNA set: renal water absorption (GO:0070295)
